# Zkscan14 (zinc finger with KRAB and SCAN domains 14)

Organism: Mus musculus
Source: DoRothEA, low-confidence levels D and E
Confidence scale: A (highest, curated) to E (lowest, predicted from motifs or co-expression)

Confidence E, positive mode of regulation (733):
2410004B18Rik, 2700049A03Rik, 5730480H06Rik, Abat, Abhd13, Abhd16a, Acp7, Acss1, Adam10, Adamts18, Adamts6, Adamts9, Adgrl1, Adgrl3, Adgrv1, Adnp2, Adpgk, Adprm, Afdn, Aff4, Agxt2, Ak6, Akap8, Akna, Aldh1a2,
Alkbh1, Alkbh6, Alpk1, Ankhd1, Ankle2, Ankrd6, Ap2a1, Ap4s1, Apobec3, Aqp1, Aqp8, Arhgap21, Arhgef12, Arid5a, Art3, Asb14, Asrgl1, Asxl1, Atf7ip, Atg2a, Atp2b4, Atp5f1a, Atp9b, Atpaf1, Atxn7,
AU040320, B4galt3, Bag1, Bap1, Baz1a, Baz2a, BC035947, Bcl2l12, Bdnf, Bet1l, Bfar, Bin3, Bmal1, Bnip1, Brap, Brd2, Brd9, Btg1, Btn2a2, Bud13, C1rl, C5ar2, C6, C9orf72, Calcoco2,
Caml, Capn12, Cc2d1b, Ccdc146, Ccdc174, Ccdc59, Ccdc9, Cck, Cckbr, Ccnb1ip1, Ccnh, Ccnl1, Ccnt1, Ccnt2, Cd151, Cd28, Cd69, Cd7, Cdc25c, Cdc42se1, Cdh11, Cdk11b, Cdk9, Cdkl1, Cebpd,
Celf6, Cenpc1, Cep95, Cerkl, Cers5, Cert1, Cfap161, Cfap36, Chd1, Chd2, Chic2, Cidec, Cirsr, Clasp2, Clasrp, Cldnd1, Clec4d, Clk3, Cltc, Cma1, Cnbp, Cngb1, Cnot2, Cnot8, Cnot9,
Cobll1, Cog7, Col1a2, Col27a1, Commd9, Cox7a2l, Cramp1, Crhr1, Crkl, Crlf2, Crtc2, Csad, Csnk1e, Csnk2b, Cth, Cuedc2, Cul4b, Cwc25, Cwf19l1, Cyth1, Dbf4, Dcdc2a, Dcn, Dcp1a, Dcun1d3,
Ddx19a, Ddx19b, Ddx27, Ddx39a, Ddx42, Ddx47, Dedd, Dedd2, Dhrs13, Dhx29, Diablo, Dicer1, Dip2a, Dis3, Dlat, Dlst, Dmd, Dnaja2, Dock7, Drd2, Dusp11, Dusp4, Ebf1, Edem1, Efcab12,
Efcab6, Efhc1, Efna1, Ehmt1, Eif1, Eif1b, Eif2ak3, Eif2b4, Eif2b5, Eif3g, Eif4a1, Eif4e, Ell, Elovl4, Emd, Eml2, Enox2, Entpd6, Entrep2, Eola1, Ermn, Ern1, Ets2, Eva1c, Exoc3,
Exosc8, Fa2h, Fam133b, Fam209, Fam241b, Fam91a1, Fam98a, Fbxl12, Fbxo3, Fbxo31, Fbxo33, Fbxo42, Fem1c, Fitm2, Fkbp14, Fnbp4, Fndc4, Fnip1, Foxk2, Fut10, Gabarapl1, Gabpb1, Garin2, Garnl3, Gatad2b,
Gdnf, Ggnbp2, Ggt6, Ghdc, Gid8, Glce, Gmcl1, Gmeb2, Gnl1, Gnrhr, Gon4l, Got1l1, Gpd2, Gripap1, Gsap, Gsg1l, Gtf2b, Gtf2h4, Gtf3c2, Gtpbp1, H2-Q5, H2-T13, Haus8, Hbegf, Hdac6,
Heca, Helb, Helq, Hic1, Hip1r, Hmces, Hmgxb3, Hnf4a, Hnrnpd, Hnrnpdl, Hnrnph3, Hnrnpl, Hoxa2, Hp, Hsf1, Hspa14, Hspb8, Idh1, Idh3a, Idi1, Ifrd1, Igbp1, Igf1r, Igfbp3, Il10rb,
Il1rap, Il6, Il6ra, Ilk, Ilkap, Ing1, Ing3, Inpp4b, Inpp5k, Iqsec3, Irak3, Irf3, Ist1, Itga7, Itgb3bp, Itk, Itsn1, Ivns1abp, Iyd, Jmjd6, Josd1, Kat8, Kcnh5, Kcnip4, Kdm6b,
Kdm7a, Khdc4, Kif13a, Kif21b, Klhl31, Krt26, Krt34, Krtap16-1, Ktn1, L3mbtl2, Larp4b, Lax1, Lctl, Letm2, Lims2, Lmbr1l, Lpin1, Lrit3, Lsm8, Ly6g5b, Mab21l2, Maff, Mafk, Map1lc3b, Mapk1ip1,
Mapk1ip1l, Mark3, Maskbp3, Max, Mbd1, Mcl1, Mcm7, Mecp2, Med26, Med30, Metrnl, Mllt11, Mmp10, Mmp3, Mob3b, Mpped1, Mpzl3, Mtch1, Mtch2, Mtif2, Mtmr14, Mtrex, Muc16, Myorg, N4bp2l1,
Naa35, Naca, Naf1, Narf, Nasp, Nbr1, Ncbp3, Ndel1, Ndrg1, Ndrg2, Necap1, Nelfa, Nfkbia, Nfkbil1, Nfx1, Ngdn, Niban1, Nkrf, Nop53, Nos1ap, Npat, Nr1h2, Nr4a2, Nsd2, Nsd3,
Nup54, Nxf2, Nxf7, Nxt1, Olah, Olfml2b, Or5ap2, Or5b12, Or5b12b, Or7g12, Or7g19, Osbpl1a, Oser1, Otulin, Ovgp1, Pabir3, Pabpc4, Pan2, Pappa2, Parp1, Parp10, Parvb, Pbx1, Pcbp2, Pcdh10,
Pclaf, Pde11a, Pde4d, Pdgfra, Pecam1, Peli1, Peli2, Pfdn5, Pfkfb2, Phactr1, Phc2, Phf1, Phldb3, Phrf1, Piga, Pigh, Pik3ip1, Pinx1, Pip4p1, Pisd, Pkm, Plekhm1, Plgrkt, Plin5, Plk3,
Plod1, Plscr4, Pmaip1, Pnlip, Pnrc1, Polk, Polr3c, Postn, Pou6f1, Ppargc1a, Ppfia3, Ppic, Ppil4, Ppip5k2, Ppm1d, Ppm1f, Ppp1r15a, Ppp3cc, Ppp4r3a, Prmt8, Prpf38a, Prpf4, Pspc1, Pstpip2, Ptp4a3,
Ptpn1, Ptpn12, Ptpn2, Ptprz1, Qrich1, R3hcc1l, R3hdml, Rab21, Rabgap1, Rabggtb, Ralgds, Rap1b, Rapgef1, Rapgef6, Rasa2, Rasgef1b, Rassf1, Rb1, Rbfox2, Rbm10, Rbm15, Rbm17, Rbm22, Rbm33, Rbm39,
Rbm7, Rbms3, Rbmx, Rbmxl1, Rc3h1, Rcl1, Rel, Rela, Relch, Rem2, Rex2, Rexo1, Rgs1, Rgs8, Rlf, Rlim, Rmc1, Rmi1, Rnasel, Rnf114, Rnf138, Rnf138rt1, Rnf149, Rnf168, Rnf4,
Rnps1, Robo2, Rpain, Rpl24, Rpl34, Rpl35a, Rpn2, Rps27rt, Rsl24d1, Rsrc2, Rtn1, Rubcn, Runx1, Runx2, Rxfp1, Samd14, Samd4b, Sap30bp, Sarnp, Sart3, Scaf4, Scn5a, Sdcbp2, Sema5b, Senp5,
Serpina3a, Serpina3b, Serpina3c, Serpina3f, Serpina3g, Serpina3i, Serpina3j, Serpina3k, Serpina3m, Serpina3n, Serpinb3a, Serpinb3b, Serpinb3c, Serpinb3d, Sesn3, Sf1, Sf3b2, Sfmbt1, Siah1a, Siah1b, Slc11a2, Slc12a8, Slc16a10, Slc16a12, Slc16a2,
Slc1a6, Slc20a1, Slc25a14, Slc25a26, Slc25a28, Slc26a7, Slc6a16, Slc7a8, Slco2b1, Smchd1, Smndc1, Smurf1, Snip1, Snrk, Snrpa1, Snw1, Snx11, Sos1, Spata16, Spdye4a, Spdye4b, Sphk2, Spidr, Spink5, Srpx2,
Srsf3, Srsf4, Srsf7, Stab2, Stat4, Stk24, Stk4, Strn3, Stx4a, Stx5a, Stxbp6, Supt5, Supt6, Supv3l1, Sycp2l, Syf2, Synpo2, Taf11, Taf1d, Taf9, Tafa1, Tbc1d15, Tbc1d21, Tbc1d25, Tbp,
Tbrg1, Tcerg1, Tcf25, Tent2, Tent4a, Terf2, Terf2ip, Tet2, Tgif1, Thg1l, Timm17a, Tlr4, Tma16, Tmcc1, Tmem11, Tmem132b, Tmem160, Tmem176b, Tmem259, Tmem43, Tmem47, Tmem59, Tnfaip3, Tnfsf10, Tnks,
Topors, Tox4, Tpp2, Tra2b, Trappc12, Trappc14, Trim39, Trmt11, Trpc4ap, Tsc22d1, Tspyl2, Ttc9b, Tuba3a, Txlng, Txnip, U2af1, Uaca, Ubald1, Ubc, Ube2b, Ube2d3, Ube2i, Ubxn1, Ufd1, Ufsp1,
Ugp2, Uhrf2, Uimc1, Ulbp1, Usf1, Usp15, Usp36, Uspl1, Vcan, Vcpkmt, Vipr2, Vmp1, Vps26a, Vta1, Wdr33, Wdr44, Wdr45b, Wdr74, Wdr75, Wdr91, Whamm, Wipf3, Wtap, Xab2, Xrn1,
Yju2b, Yod1, Ythdc1, Ythdf1, Zbtb17, Zbtb20, Zbtb21, Zbtb35, Zc3h12a, Zcchc7, Zcchc8, Zdhhc14, Zfand5, Zfp110, Zfp263, Zfp317, Zfp369, Zfp462, Zfp534, Zfp560, Zfp655, Zfp711, Zfp760, Zfp791, Zfp800,
Zfp820, Zfp821, Zfp942, Zfp943, Zfp944, Zfp945, Zfp946, Zfp947, Zfp978, Zfp979, Zfp980, Zfp981, Zfp984, Zfp985, Zfp986, Zfp987, Zfp988, Zfp989, Zfp990, Zfp991, Zfp992, Zfp993, Zfp994, Zfp995, Zfy1,
Zfy2, Zfyve27, Zic4, Zkscan17, Zmiz1, Zmym5, Znrf4, Zscan18
